Organism: Homo sapiens
Source: Enrichr library BioPlex 2017
Set type: proteins that physically interact with the named protein or belong to its complex
Resource: http://bioplex.hms.harvard.edu/

Genes (10):
- KCMF1 (potassium channel modulatory factor 1)
- ZBTB40 (zinc finger and BTB domain containing 40)
- PSME4 (proteasome activator subunit 4)
- GDPD1 (glycerophosphodiester phosphodiesterase domain containing 1)
- RNF123 (ring finger protein 123)
- FDXR (ferredoxin reductase)
- WDR62 (WD repeat domain 62)
- UBAC1 (UBA domain containing 1)
- UBXN1 (UBX domain protein 1)
- UBR4 (ubiquitin protein ligase E3 component n-recognin 4)

Gene set: A1BG
